Foot_sole
Homo sapiens, Enrichr library Jensen TISSUES

Set type: genes or proteins expressed in a tissue or cell type
Resource: http://tissues.jensenlab.org/

Genes (11):
- CD5L (CD5 molecule like)
- CARD16 (caspase recruitment domain family member 16)
- PCYT1A (phosphate cytidylyltransferase 1A, choline)
- GPR176 (G protein-coupled receptor 176)
- KRT6C (keratin 6C)
- CRYGB (crystallin gamma B)
- CAPN15 (calpain 15)
- KRT6A (keratin 6A)
- KRT9 (keratin 9)
- ALOX12B (arachidonate 12-lipoxygenase, 12R type)
- ALOXE3 (arachidonate epidermal lipoxygenase 3)
